human immunodeficiency virus infectious disease
Mus musculus, Rat Genome Database disease ontology annotations

A viral infectious disease that results in destruction of immune system, leading to life-threatening opportunistic infections and cancers, has material basis in Human immunodeficiency virus 1 (Lentivirus humimdef1) or Human immunodeficiency virus 2 (Lentivirus humimdef2), which are transmitted by sexual contact, transmitted by transfer of blood, semen, vaginal fluid, pre-ejaculate, or breast milk, transmitted by congenital method, and transmitted by contaminated needles. The virus infects helper T cells (CD4+ T cells) which are directly or indirectly destroyed, macrophages, and dendritic cells. The infection has symptom diarrhea, has symptom fatigue, has symptom fever, has symptom vaginal yeast infection, has symptom headache, has symptom mouth sores, has symptom muscle aches, has symptom sore throat, and has symptom swollen lymph glands.

Identifier: DOID:526
Synonyms: HIV Infection; HIV Infections; HTLV-III Infection; HTLV III Infections; HTLV-III-LAV Infection; T lymphotropic virus type III infections, human
Parent terms: is a primary immunodeficiency disease; is a Viral Sexually Transmitted Diseases; is a Lentivirus Infections
Child terms with annotated genes: acquired immunodeficiency syndrome (45); HIV Wasting Syndrome (4); HIV Seropositivity (7); HIV-Associated Lipodystrophy Syndrome (7); HIV Encephalitis (6)
Evidence codes: IDA direct assay; IEP expression pattern; ISO sequence orthology

Genes annotated directly (159):
- Abcb1a: ISO PMID:24472536 | severity, ISO PMID:27334660 | treatment, ISO PMID:23133441
- Abcb1b: ISO PMID:16790532; ISO PMID:24472536
- Abce1: ISO PMID:19657357
- Adrb2: ISO from CTD PMID:27400929
- Aicda: ISO PMID:30219203
- Alb: ISO from CTD PMID:16903978
- Alyref: ISO from CTD PMID:15308739
- Apoa1 (apolipoprotein A-I): ISO from CTD PMID:12646808
- Arap3: ISO from CTD PMID:15308739
- Arhgap4: ISO from CTD PMID:15308739
- Arhgdia: ISO from CTD PMID:15308739
- Arhgdib: ISO from CTD PMID:15308739
- Atm: ISO PMID:31781094
- Bag3: ISO from CTD PMID:17187345
- Bax: ISO from CTD PMID:12878215
- Birc2: ISO from CTD PMID:12878215
- Birc3: ISO from CTD PMID:12878215
- C3: ISO PMID:7561187
- Ccl11: ISO from CTD; ISO from OMIM; ISO PMID:27246604
- Ccl2 (C-C motif chemokine ligand 2): ISO from CTD; ISO from OMIM; ISO PMID:27246604
- Ccl3: ISO from CTD; ISO from OMIM
- Ccl4: susceptibility, ISO PMID:16250882
- Ccl5: ISO from CTD; ISO from OMIM
- Ccr2: ISO from CTD | susceptibility, ISO from OMIM
- Ccr3: ISO from CTD PMID:10202824
- Ccr5: ISO from CTD; ISO PMID:16379602 | susceptibility, ISO from OMIM
- Cct3: ISO from CTD PMID:15308739
- Cct5: ISO from CTD PMID:15308739
- Cct7: ISO from CTD PMID:15308739
- Cd163: exacerbates, ISO PMID:23916293 | treatment, ISO PMID:24594990
- Cd274 (CD274 antigen): ISO PMID:30161254; ISO PMID:30236481
- Cd28 (CD28 antigen): ISO from CTD PMID:7492435
- Cd40: ISO PMID:20559432
- Cd40lg: ISO PMID:21177803
- Cd68: disease progression, ISO PMID:22797933
- Cd8a: treatment, ISO PMID:29384862
- Cdc42: ISO from CTD PMID:15308739
- Cdkn1a: ISO from CTD PMID:12878215
- Clic1: ISO from CTD PMID:15308739
- Cops6: ISO from CTD PMID:15308739
- Cr2: ISO PMID:8442917
- Crp: disease progression, ISO PMID:22448211
- Cx3cr1: ISO from CTD; ISO from OMIM
- Cxcl10: ISO PMID:27246604
- Cxcl12: ISO from CTD; ISO from OMIM; ISO from ClinVar PMID:25741868
- Cxcl15: ISO PMID:21303360; ISO PMID:31217522
- Cxcr1: ISO from CTD; ISO from OMIM; ISO from ClinVar PMID:18550579
- Cyp2b10: treatment, ISO PMID:18281305; ISO PMID:21862974
- Ddx1: ISO from CTD PMID:24183723
- Ddx3x: ISO from CTD PMID:24183723
- Dnajc7: ISO from CTD PMID:15308739
- Eif3b: ISO from CTD PMID:15308739
- Eif4a1: ISO from CTD PMID:15308739
- Eif4ebp1: ISO from CTD PMID:15308739
- Eif6: ISO from CTD PMID:15308739
- Emg1: ISO from CTD PMID:15308739
- Ephb2: ISO PMID:23314923
- Fas: ISO PMID:10200468
- Fcer2a: ISO from CTD PMID:11500085
- Fcgr4: susceptibility, ISO PMID:21187939
- Gadd45a: ISO from CTD PMID:12878215
- Gc: disease progression, ISO PMID:2883392
- Grpel1 (GrpE-like 1, mitochondrial): ISO from CTD PMID:15308739
- Gtf3a: ISO from CTD PMID:15308739
- H2-Aa (histocompatibility 2, class II antigen A, alpha): ISO PMID:18427198
- H2-Ab1: ISO PMID:18427198; ISO PMID:20345872
- H2-Ea: ISO PMID:21427211
- H2-Eb1 (histocompatibility 2, class II antigen E beta): ISO PMID:20345872 | disease progression, ISO PMID:21257739 | susceptibility, ISO PMID:28244954
- H2-M2: ISO from CTD PMID:17496894 | susceptibility, ISO PMID:28244954
- Hdgf: ISO from CTD PMID:15308739
- Hp: ISO from CTD PMID:16597321
- Hsp90aa1: ISO from CTD PMID:12878215
- Hsp90ab1: ISO from CTD PMID:15308739
- Hspa9: ISO from CTD PMID:15308739
- Hspb1: ISO from CTD PMID:12878215
- Hspd1: ISO from CTD PMID:15308739
- Hsph1: ISO from CTD PMID:15308739
- Ifng: ISO from OMIM; ISO from CTD PMID:10202824
- Il10: ISO from CTD PMID:10202824 | susceptibility, ISO from OMIM | treatment, ISO PMID:10666520
- Il15: ISO PMID:20028198
- Il17d: severity, ISO PMID:28592538
- Il18: ISO PMID:27927859 | treatment, ISO PMID:27927859
- Il2: ISO from CTD PMID:12878215
- Il21: ISO PMID:22948268
- Il21r: ISO PMID:22530560
- Il27: ISO PMID:24816922 | ameliorates, ISO PMID:28338007
- Il2ra: ISO from CTD PMID:12878215
- Il6: ISO PMID:1768380
- Ilf2: ISO from CTD PMID:15308739
- Ipo7: ISO from CTD PMID:15308739
- Kir3dl1: susceptibility, ISO PMID:31863692
- Kmt2e (lysine (K)-specific methyltransferase 2E): ISO PMID:16046540
- Kpnb1: ISO from CTD PMID:15308739
- Lck: ISO PMID:16828835
- Lepr: ISO PMID:12100031
- Lyn: ISO from CTD PMID:15308739
- Map2 (microtubule-associated protein 2): IDA PMID:19966940
- Maz (MYC-associated zinc finger protein (purine-binding transcription factor)): ISO from CTD PMID:15308739
- Mbl2: ISO from CTD PMID:16960176 | severity, ISO PMID:19796822
- Mdm2: ISO from CTD PMID:12878215
- Mki67: ISO PMID:21576701
- Myh9: IEP PMID:22313957
- Nefl: treatment, ISO PMID:30005007
- Nefm: ISO PMID:26033855
- Nup88: ISO from CTD PMID:15308739
- Nutf2: ISO from CTD PMID:15308739
- Odc1 (ornithine decarboxylase, structural 1): ISO from CTD PMID:12878215
- Ogg1: ISO from CTD PMID:29709520
- Oprm1: ISO PMID:17553897
- Pdcd1: ISO PMID:30161254
- Pla2g2a: ISO PMID:18096355
- Plaur: ISO PMID:21384094 | disease progression, ISO PMID:20229356
- Pomc: IEP PMID:20651230
- Ppia: disease progression, ISO PMID:17590083
- Ppib: ISO from CTD PMID:15308739
- Prf1: ISO PMID:20523897; ISO PMID:21157294
- Prpf8: ISO from CTD PMID:15308739
- Psma4: ISO from CTD PMID:15308739
- Psma5: ISO from CTD PMID:15308739
- Psma6: ISO from CTD PMID:15308739
- Psmb10 (proteasome (prosome, macropain) subunit, beta type 10): ISO from CTD PMID:15308739
- Psmb4: ISO from CTD PMID:15308739
- Psmc3: ISO from CTD PMID:15308739
- Psmc5: ISO from CTD PMID:15308739
- Psmd13: ISO from CTD PMID:15308739
- Psmd3: ISO from CTD PMID:15308739
- Psmd6: ISO from CTD PMID:15308739
- Psmd8: ISO from CTD PMID:15308739
- Psme1: ISO from CTD PMID:15308739
- Psme2: ISO from CTD PMID:15308739
- Psme3: ISO from CTD PMID:15308739
- Psme4 (proteasome (prosome, macropain) activator subunit 4): ISO from CTD PMID:15308739
- Ptch1: ISO from CTD PMID:12878215
- Rab11b (RAB11B, member RAS oncogene family): ISO from CTD PMID:15308739
- Rab32: ISO from CTD PMID:15308739
- Ran: ISO from CTD PMID:15308739
- Ranbp1: ISO from CTD PMID:15308739
- Selp: ISO PMID:22156911
- Sf3a3: ISO from CTD PMID:15308739
- Sfpq: ISO from CTD PMID:15308739
- Sigmar1 (sigma non-opioid intracellular receptor 1): ISO from CTD PMID:16204638
- Sirt1: ISO from CTD PMID:19720090
- Slc11a1: ISO from CTD PMID:16597321
- Snrpd3: ISO from CTD PMID:15308739
- Socs1: ISO PMID:16878360
- Socs3: ISO PMID:16878360
- Srf: ISO from CTD PMID:15308739
- Srsf1 (serine and arginine-rich splicing factor 1): ISO from CTD PMID:15308739
- Srsf9: ISO from CTD PMID:15308739
- Sting1: ISO PMID:24367701
- Taf9: ISO from CTD PMID:15308739
- Tlr3: ISO from CTD; ISO from ClinVar PMID:17872438 | susceptibility, ISO from OMIM
- Tnf: ISO PMID:1768380
- Tnfrsf8: ISO from CTD PMID:8811349
- Trem1: ISO PMID:31260499
- Trim5: ISO from CTD PMID:15249687
- U2af1: ISO from CTD PMID:15308739
- Vdr (vitamin D (1,25-dihydroxyvitamin D3) receptor): ISO PMID:18712587
- Yy1: ISO from CTD PMID:15308739

Shown not to apply (1):
- Mbl2 : no association, ISO PMID:26348711

Further genes annotated to more specific terms (42):
- Nphs1 (nephrosis 1, nephrin)
- Notch4 (notch 4)
- Ncr3-ps (natural cytotoxicity triggering receptor 3, pseudogene)
- Igf2 (insulin-like growth factor 2)
- H2-Q1 (histocompatibility 2, Q region locus 1)
- Cd4 (CD4 antigen)
- Ifna1 (interferon alpha 1)
- Agtr2 (angiotensin II receptor, type 2)
- Lmna (lamin A)
- Bcl2 (B cell leukemia/lymphoma 2)
- Klrk1 (killer cell lectin-like receptor subfamily K, member 1)
- Adipoq (adiponectin, C1Q and collagen domain containing)
- App (amyloid beta precursor protein)
- Pdgfb (platelet derived growth factor subunit B)
- Arhgap44 (Rho GTPase activating protein 44)
- Insr (insulin receptor)
- Mtor (mechanistic target of rapamycin kinase)
- Aph1b (aph1 homolog B, gamma secretase subunit)
- Bst2 (bone marrow stromal cell antigen 2)
- Adrb3 (adrenergic receptor, beta 3)
- Egf (epidermal growth factor)
- Mmp1a (matrix metallopeptidase 1a (interstitial collagenase))
- Mfn1 (mitofusin 1)
- Il1b (interleukin 1 beta)
- Ncr1 (natural cytotoxicity triggering receptor 1)
- Agtr1a (angiotensin II receptor, type 1a)
- Irs1 (insulin receptor substrate 1)
- Tnfrsf1b (tumor necrosis factor receptor superfamily, member 1b)
- Ercc2 (excision repair cross-complementing rodent repair deficiency, complementation group 2)
- Zmpste24 (zinc metallopeptidase, STE24)
- Mmp1b (matrix metallopeptidase 1b (interstitial collagenase))
- Slc6a4 (solute carrier family 6 (neurotransmitter transporter, serotonin), member 4)
- Cdk5 (cyclin dependent kinase 5)
- Tnfrsf1a (tumor necrosis factor receptor superfamily, member 1a)
- Olig2 (oligodendrocyte transcription factor 2)
- Cd209b (CD209b antigen)
- Bace1 (beta-site APP cleaving enzyme 1)
- Epo (erythropoietin)
- Cd209d (CD209d antigen)
- Ido1 (indoleamine 2,3-dioxygenase 1)
- Npy (neuropeptide Y)
- Il1a (interleukin 1 alpha)
